Disease: mitochondrial DNA depletion syndrome 1
Species: Rattus norvegicus
Database: Alliance of Genome Resources disease annotations
Description: A mitochondrial DNA depletion syndrome that is characterized by onset between the second and fifth decades of life of ptosis, progressive external ophthalmoplegia, gastrointestinal dysmotility, cachexia, diffuse leukoencephalopathy, peripheral neuropathy, and mitochondrial dysfunction, and has material basis in homozygous or compound heterozygous mutation in the nuclear-encoded thymidine phosphorylase gene (TYMP) on chromosome 22q13.
Identifier: DOID:0080119
Synonyms: mitochondrial DNA depletion syndrome 1 (MNGIE type); MITOCHONDRIAL NEUROGASTROINTESTINAL ENCEPHALOMYOPATHY; mitochondrial neurogastrointestinal encephalopathy syndrome, TYMP-related; MNGIE, TYMP-related; MTDPS1
Parent terms: is a autosomal recessive disease; is a Mitochondrial DNA Depletion Syndrome, MNGIE Type
Evidence codes: IEA electronic annotation

Associated genes (1):
- Tymp (thymidine phosphorylase): implicated via orthology, IEA based on TYMP (Hsa), Tymp (Mmu)
